Organism: Mus musculus
Source: Enrichr library MGI Mammalian Phenotype 2017
Set type: genes associated with a phenotype

Genes (17):
- Pfdn1 (prefoldin 1)
- Cd22 (CD22 antigen)
- Rorc (RAR-related orphan receptor gamma)
- Pik3cd (phosphatidylinositol-4,5-bisphosphate 3-kinase catalytic subunit delta)
- Nfkb2 (nuclear factor of kappa light polypeptide gene enhancer in B cells 2, p49/p100)
- Tnfrsf13c (tumor necrosis factor receptor superfamily, member 13c)
- THUMPD3-AS1
- Ptprc (protein tyrosine phosphatase receptor type C)
- Nfkbia (nuclear factor of kappa light polypeptide gene enhancer in B cells inhibitor, alpha)
- Anxa9 (annexin A9)
- Exoc3l2 (exocyst complex component 3-like 2)
- Ptpn6 (protein tyrosine phosphatase, non-receptor type 6)
- Plcg2 (phospholipase C, gamma 2)
- Sppl2a (signal peptide peptidase like 2A)
- Atp11c (ATPase, class VI, type 11C)
- Mir150 (microRNA 150)
- Arid3a (AT-rich interaction domain 3A)

Set: MP:0008207 decreased B-2 B cell number
